Organism: Bos taurus
Source: Gene Ontology annotations
Aspect: molecular function
Evidence codes: IEA electronic annotation; ISS sequence or structural similarity

Genes annotated directly (1):
- EEF1A1 (eukaryotic translation elongation factor 1 alpha 1): enables, ISS

Genes annotated directly: enables, IEA (4):
ITSN1 TAB1 RANBP2 MOB1B

Further genes annotated to more specific terms (92):
- DBF4 (DBF4 zinc finger)
- GPRC5C (G protein-coupled receptor class C group 5 member C)
- G3N118
- DELE1 (DAP3 binding cell death enhancer 1)
- BTC (betacellulin)
- IGF2 (insulin like growth factor 2)
- MOB3A
- CAB39 (calcium binding protein 39)
- PRKAG2
- CKS1B
- ERCC6 (ERCC excision repair 6, chromatin remodeling factor)
- MOB3C
- LOC617486 (chromosome 3 open reading frame, human C1orf88-like)
- CIMAP3 (ciliary microtubule associated protein 3)
- MAP3K13
- RPTOR (regulatory associated protein of MTOR complex 1)
- MAP3K12
- AREG (amphiregulin)
- CCND3 (cyclin D3)
- AJUBA (ajuba LIM protein)
- CDK5R2
- AXIN1 (axin 1)
- CKS2
- ALKAL1 (ALK and LTK ligand 1)
- SPDYA (speedy/RINGO cell cycle regulator family member A)
- STRADA (STE20 related adaptor alpha)
- HTR2A (5-hydroxytryptamine receptor 2A)
- IQGAP1 (IQ motif containing GTPase activating protein 1)
- GRM5 (glutamate metabotropic receptor 5)
- TCL1B (TCL1 family AKT coactivator B)
- CCND1 (cyclin D1)
- CD40LG (CD40 ligand)
- CCNYL1 (cyclin Y like 1)
- TGFB1 (transforming growth factor beta 1)
- PARP16 (poly(ADP-ribose) polymerase family member 16)
- EGFR (epidermal growth factor receptor)
- DAZAP2 (DAZ associated protein 2)
- RHEB (Ras homolog, mTORC1 binding)
- GPRC5B (G protein-coupled receptor class C group 5 member B)
- CNOT12 (CCR4-NOT transcription complex subunit 12)
- MAPRE3 (microtubule associated protein RP/EB family member 3)
- CCL5 (C-C motif chemokine ligand 5)
- STRADB (STE20 related adaptor beta)
- NBN (nibrin)
- HBEGF (heparin binding EGF like growth factor)
- CCNT1 (cyclin T1)
- ABL1
- STK11
- ANGPT4 (angiopoietin 4)
- MAP3K20
- GPRC5A (G protein-coupled receptor class C group 5 member A)
- ABI1 (abl interactor 1)
- RHEBL1 (RHEB like 1)
- SLC27A1 (solute carrier family 27 member 1)
- PIK3CA (phosphatidylinositol-4,5-bisphosphate 3-kinase catalytic subunit alpha)
- PARP8 (poly(ADP-ribose) polymerase family member 8)
- SAV1 (salvador family WW domain containing protein 1)
- MT3 (metallothionein 3)
- ALS2 (alsin Rho guanine nucleotide exchange factor ALS2)
- FAM20A (FAM20A golgi associated secretory pathway pseudokinase)
- EPO (erythropoietin)
- DGKQ
- ALKAL2 (ALK and LTK ligand 2)
- AFAP1L2 (actin filament associated protein 1 like 2)
- RAD50 (RAD50 double strand break repair protein)
- CALM2 (calmodulin 2)
- SPRY2 (sprouty RTK signaling antagonist 2)
- PAK2
- MNAT1
- CCDC88A (coiled-coil domain containing 88A)
- GHRL (ghrelin and obestatin prepropeptide)
- DAXX (death domain associated protein)
- CDK5R1
- TPX2 (TPX2 microtubule nucleation factor)
- MOB1A
- PRKCD
- TOM1L1 (target of myb1 like 1 membrane trafficking protein)
- ETAA1
- RPLP1 (ribosomal protein lateral stalk subunit P1)
- GREM1 (gremlin 1, DAN family BMP antagonist)
- ALK
- NCKAP1L (NCK associated protein 1 like)
- DBF4B (DBF4 zinc finger B)
- WNK1
- SAMD15 (sterile alpha motif domain containing 15)
- RICTOR (RPTOR independent companion of MTOR complex 2)
- RGCC (regulator of cell cycle)
- EREG (epiregulin)
- NEK9
- MLST8 (MTOR associated protein, LST8 homolog)
- MOB3B
- TCL1A (TCL1 family AKT coactivator A)

GO term: kinase activator activity
Binds to and increases the activity of a kinase, an enzyme which catalyzes of the transfer of a phosphate group, usually from ATP, to a substrate molecule.
Identifier: GO:0019209
Parent terms: is a enzyme activator activity; is a kinase regulator activity
Child terms with annotated genes: protein kinase activator activity (93)
